Organism: Mus musculus
Source: miEAA, GO Annotations indirect mature

microRNAs (47):
- mmu-miR-30c-5p
- mmu-miR-329-3p
- mmu-miR-196a-5p
- mmu-miR-30b-5p
- mmu-miR-542-3p
- mmu-miR-466d-5p
- mmu-miR-30d-5p
- mmu-miR-466f-3p
- mmu-miR-672-3p
- mmu-miR-5104
- mmu-miR-615-5p
- mmu-miR-669m-5p
- mmu-miR-466m-5p
- mmu-miR-320-3p
- mmu-miR-466i-5p
- mmu-miR-466h-5p
- mmu-miR-466n-5p
- mmu-miR-224-5p
- mmu-miR-704
- mmu-miR-140-5p
- mmu-miR-466q
- mmu-miR-466f-5p
- mmu-miR-30e-5p
- mmu-miR-599
- mmu-miR-377-3p
- mmu-miR-1943-5p
- mmu-miR-669c-3p
- mmu-miR-466l-5p
- mmu-miR-875-3p
- mmu-miR-30a-5p
- mmu-miR-3470b
- mmu-miR-466j
- mmu-miR-196b-5p
- mmu-miR-342-3p
- mmu-miR-3100-3p
- mmu-miR-125b-2-3p
- mmu-miR-1894-3p
- mmu-miR-871-5p
- mmu-miR-876-3p
- mmu-miR-384-5p
- mmu-miR-138-5p
- mmu-miR-452-3p
- mmu-miR-362-3p
- mmu-miR-1970
- mmu-miR-466k
- mmu-miR-546
- mmu-miR-467f

microRNA set: replicative senescence (GO:0090399)
